xanthine dehydrogenase activity
Canis lupus familiaris, Gene Ontology annotations

Catalysis of the reaction: xanthine + NAD+ + H2O = urate + NADH + H+.

Identifier: GO:0004854
Parent terms: is a oxidoreductase activity, acting on CH or CH2 groups, NAD or NADP as acceptor
Aspect: molecular function
Evidence codes: IBA biological aspect of ancestor; IEA electronic annotation

Genes annotated directly (1):
- XDH (xanthine dehydrogenase): enables, IEA; IBA
